cytosolic ribosome (GO:0022626)
Caenorhabditis elegans, WormEnrichr library Coexpression Predicted GO Cellular Component 2018

Set type: genes predicted for the term from their co-expression with genes already linked to it

Genes (114):
- ndua-7 (NADH dehydrogenase)
- rpl-10a (Large ribosomal subunit protein uL1)
- rps-4 (Small ribosomal subunit protein eS4)
- haf-9 (ABC-type antigen peptide transporter)
- rpl-30 (Large ribosomal subunit protein eL30)
- rpl-23A.1 (Large ribosomal subunit protein uL23A)
- rpl-22 (Large ribosomal subunit protein eL22)
- rps-2 (Small ribosomal subunit protein uS5)
- asg-2 (putative ATP synthase subunit g 2, mitochondrial)
- rpl-24 (Large ribosomal subunit protein eL24)
- rpl-23A.2 (Large ribosomal subunit protein uL23B)
- rps-9 (Small ribosomal subunit protein uS4)
- rpl-34 (Large ribosomal subunit protein eL34)
- rpl-11.2 (Large ribosomal subunit protein uL5B)
- rpl-18A (Large ribosomal subunit protein eL20)
- cpz-2 (cathepsin X)
- rpl-35 (Large ribosomal subunit protein uL29)
- rpl-11.1 (Large ribosomal subunit protein uL5A)
- ubq-2 (Ubiquitin)
- rpl-7 (Large ribosomal subunit protein uL30)
- rpl-10L (Large ribosomal subunit protein uL16)
- rack-1 (Small ribosomal subunit protein RACK1)
- rplp-0 (Large ribosomal subunit protein uL10)
- act-5 (Actin)
- haf-4 (ABC-type antigen peptide transporter)
- rps-23 (Small ribosomal subunit protein uS12)
- pyp-1 (Inorganic pyrophosphatase 1)
- zip-3 (Transcription factor zip-3)
- rpl-36 (Large ribosomal subunit protein eL36)
- lon-1 (Protein lon-1;SCP domain-containing protein)
- kat-1 (Acetyl-CoA acetyltransferase homolog, mitochondrial)
- mrpl-22 (Large ribosomal subunit protein uL22m)
- rpl-5 (Large ribosomal subunit protein uL18)
- rpl-38 (Large ribosomal subunit protein eL38)
- rpl-13A (Large ribosomal subunit protein uL13)
- rps-16 (Small ribosomal subunit protein uS9)
- C53H9.2 (Large subunit GTPase 1 homolog)
- romo-1 (Reactive oxygen species modulator 1)
- etfb-1 (Electron transfer flavoprotein subunit beta)
- rps-5 (Small ribosomal subunit protein uS7)
- bcat-1 (Branched-chain-amino-acid aminotransferase, cytosolic)
- R119.3 (DeHydrogenases, Short chain)
- ndab-1 (Acyl carrier protein)
- mars-1 (Methionine--tRNA ligase, cytoplasmic;tRNA-binding domain-containing protein)
- rpl-7A (Large ribosomal subunit protein eL8)
- rpl-6 (Large ribosomal subunit protein eL6)
- rps-26 (Small ribosomal subunit protein eS26)
- rps-10 (Plectin/eS10 N-terminal domain-containing protein)
- rps-15 (Small ribosomal subunit protein uS19)
- alkb-1 (Fe2OG dioxygenase domain-containing protein)
- rps-13 (Small ribosomal subunit protein uS15)
- rps-3A (Small ribosomal subunit protein eS1)
- rpl-14 (Large ribosomal subunit protein eL14)
- rpl-3 (Large ribosomal subunit protein uL3)
- rpl-18 (Large ribosomal subunit protein eL18)
- taco-1 (Transcriptional regulatory protein)
- cct-7 (T-complex protein 1 subunit eta)
- rps-3 (Small ribosomal subunit protein uS3)
- rpl-13 (Large ribosomal subunit protein eL13)
- rps-8 (Small ribosomal subunit protein eS8)
- rpl-27 (Large ribosomal subunit protein eL27)
- cyc-2.1 (Cytochrome c 2.1)
- dap-3 (Small ribosomal subunit protein mS29)
- rpl-26 (Large ribosomal subunit protein uL24)
- cct-3 (T-complex protein 1 subunit gamma)
- rps-7 (Small ribosomal subunit protein eS7)
- ech-7 (putative enoyl-CoA hydratase, mitochondrial)
- Y53G8AR.8 (ATP synthase subunit s-like protein)
- rpl-9 (Large ribosomal subunit protein uL6)
- rpl-29 (60S ribosomal protein L29)
- rpl-4 (Large ribosomal subunit protein uL4)
- rpl-19 (Large ribosomal subunit protein eL19)
- daf-31 (N-alpha-acetyltransferase daf-31)
- rpl-27A (Large ribosomal subunit protein uL15)
- mtrf-1L (Peptide chain release factor 1;putative peptide chain release factor 1, mitochondrial)
- mrps-12 (Small ribosomal subunit protein uS12m)
- rpl-21 (Large ribosomal subunit protein eL21)
- rps-11 (Small ribosomal subunit protein uS17)
- cyn-3 (Peptidyl-prolyl cis-trans isomerase 3)
- nduf-6 (putative NADH dehydrogenase)
- rps-14 (Small ribosomal subunit protein uS11)
- K02D10.1 (Glycerol-3-phosphate phosphatase;Putative NipSnap protein K02D10.1)
- C18B2.5 (G domain-containing protein)
- rpl-31 (Large ribosomal subunit protein eL31)
- mrps-18B (28S ribosomal protein S18-2, mitochondrial)
- rps-20 (Small ribosomal subunit protein uS10)
- rpsa-1 (Small ribosomal subunit protein uS2)
- eif-3.H (Eukaryotic translation initiation factor 3 subunit H)
- nlt-1 (Non-specific lipid-transfer protein-like 1)
- rpl-8 (Large ribosomal subunit protein uL2)
- rps-15A (Ribosomal Protein, Small subunit)
- rpl-36A (Large ribosomal subunit protein eL42)
- cyn-1 (Peptidyl-prolyl cis-trans isomerase 1)
- rps-19 (Small ribosomal subunit protein eS19)
- rpl-28 (Large ribosomal subunit protein eL28)
- abcf-3 (ABC transporter domain-containing protein)
- rps-18 (Small ribosomal subunit protein uS13)
- mpk-2 (Mitogen-activated protein kinase)
- ife-1 (Eukaryotic translation initiation factor 4E-1;eIF-4F 25 kDa subunit)
- tpi-1 (Triosephosphate isomerase)
- rpl-23 (Large ribosomal subunit protein uL14)
- nduv-2 (putative NADH dehydrogenase)
- rpl-15 (Large ribosomal subunit protein eL15)
- timm-23 (Mitochondrial import inner membrane translocase subunit TIM23)
- tba-4 (Tubulin alpha chain)
- rplp-1 (Large ribosomal subunit protein P1)
- mrpl-38 (Large ribosomal subunit protein mL38)
- rps-27A (Ubiquitin-like protein 1)
- mdh-1 (Malate dehydrogenase, cytoplasmic)
- mrps-15 (Small ribosomal subunit protein uS15m)
- rps-27 (Small ribosomal subunit protein eS27)
- ivd-1 (Isovaleryl-CoA dehydrogenase, mitochondrial)
- rpl-17 (Large ribosomal subunit protein uL22)
- rpl-32 (60S ribosomal protein L32)
